# adrenal gland hyperfunction

Organism: Rattus norvegicus
Source: Alliance of Genome Resources disease annotations
Evidence codes: IAGP association of genotype and phenotype; IEA electronic annotation

Excess production of ADRENAL CORTEX HORMONES such as ALDOSTERONE; HYDROCORTISONE; DEHYDROEPIANDROSTERONE; and/or ANDROSTENEDIONE. Hyperadrenal syndromes include CUSHING SYNDROME; HYPERALDOSTERONISM; and VIRILISM.

Associated genes (4):
- Avpr1b (arginine vasopressin receptor 1B): marker via orthology, IEA based on AVPR1B (Hsa)
- Gabra6 (gamma-aminobutyric acid type A receptor subunit alpha6): implicated, IAGP PMID:12080446
- Nr3c1 (nuclear receptor subfamily 3, group C, member 1): implicated via orthology, IEA based on NR3C1 (Hsa)
- Prkar1a (protein kinase cAMP-dependent type I regulatory subunit alpha): implicated via orthology, IEA based on PRKAR1A (Hsa)

Further genes annotated to more specific terms (20):
- Armc5 (armadillo repeat containing 5)
- Bsnd (barttin CLCNK type accessory subunit beta)
- Cacna1h (calcium voltage-gated channel subunit alpha1 H)
- Clcn2 (chloride voltage-gated channel 2)
- Clcnka (chloride voltage-gated channel Ka)
- Clcnkb (chloride voltage-gated channel Kb)
- Cybb (cytochrome b-245 beta chain)
- Cyp11b1 (cytochrome P450, family 11, subfamily b, polypeptide 1)
- Cyp11b2 (cytochrome P450, family 11, subfamily b, polypeptide 2)
- Cyp11b3 (cytochrome P450, family 11, subfamily b, polypeptide 3)
- Drd2 (dopamine receptor D2)
- Gnas (GNAS complex locus)
- Hsd11b2 (hydroxysteroid 11-beta dehydrogenase 2)
- Kcnj1 (potassium inwardly-rectifying channel, subfamily J, member 1)
- Kcnj5 (potassium inwardly-rectifying channel, subfamily J, member 5)
- Kdm1a (lysine demethylase 1A)
- Maged2 (MAGE family member D2)
- Ren (renin)
- Serpina1 (serpin family A member 1)
- Slc12a1 (solute carrier family 12 member 1)

Identifier: DOID:3947
Synonyms: adrenocortical hyperfunction; Hyperadrenalism; Hyperadrenocorticism; hypercorticism; hypercortisolism
Parent terms: is a adrenal cortex disease
Child terms with annotated genes: apparent mineralocorticoid excess syndrome (1); primary hyperaldosteronism (20); Cushing Syndrome (2)
